Gene class: Lipid degradation
Species: Homo sapiens
Database: Human Protein Atlas

Genes (93):
NCEH1, LIPE, PLCXD2, PCCA, LIPM, PLA2G5, PLAAT3, PLCG1, PLA2G2D, ABHD2, AKR1D1, PLCD4, PLA2G4B, PLCB1, PLA2G4F, ENPP6, PRDX6, SULT2A1, PNLIP, NEU3, PLA2G4A, PLA2G15, PLAAT4, PNPLA2, PLCXD3,
LIPJ, SPART, PLCZ1, PAFAH1B2, LIPA, PAFAH1B3, LIPK, BSCL2, LIPG, LIPN, LDAH, SMPDL3B, PLA2G2F, PLCG2, DAGLA, DAGLB, NEU4, LIPC, PNPLA5, FAAH2, ABHD4, PLD6, LIPH, PLA2G4D, DDHD2,
PNPLA8, PLD2, PLA1A, RAB7A, PLA2G4E, LIPI, PNLIPRP3, PLBD2, ENPP2, PLA2G7, PNPLA4, APOC2, IAH1, PAFAH2, PLAAT2, PLCD1, PLCB3, NAPEPLD, PLCD3, FAAH, LPL, CLPS, ASPG, GALC, PNPLA6,
NAAA, PLD1, PLBD1, PNPLA7, LIPF, PLCH2, PAFAH1B1, NEU1, APOC3, PLCB4, PLA2G12A, PLAAT1, PLCB2, PLCE1, CEL, PLCH1, MGLL, NEU2
